Organism: Homo sapiens
Source: Harmonizome
Statements describing functions of genes distilled from biomedical publications

ivs14: DPYD, FREM2
proteinactin: ACTN1, ICAM2
membranesculpting: BIN2, FCHO2
coatlike: AP5B1, ARL6, SPG11, ZFYVE26
factor1a: HIF1A, VHL, ZNF197
earthquake: APOE, BDNF
cellsseems: KDR, RAC1
tumorsreview: PTEN, SHH, TP53
tractselective: CYP2A13, CYP2B6, CYP2F1
auraunphosphorylatable: AURKA, FADD, PLK1
ivsi116: HBA1, HBA2
tumorpositive: BRAF, EGFR, KRAS, PIK3CA
proteinfolding: HMGB1, UBTF
  The process of assisting in the covalent and noncovalent assembly of single chain polypeptides or multisubunit complexes into the correct tertiary structure. (Gene Ontology, GO_0006457)
proteintrafficking: HPS6, SMN1, SNRPB, SPG11, ZFYVE26
cellsmir518a5p: MIR518A1, MIR518A2
geneset: CXADR, LAG3, LPL, ZAP70
domainassociated: ITGB1BP1, KRIT1, TRRAP
ofankk1: ADH4, DRD2, GRIK3, SLC6A4
ear3: GTF2B, LHCGR, NR2F1, SP1
aortae: ACE, CMA1, LPL, NOS2, NOS3, PARP1
lymphomastroma: HDAC6, MYC
cancerthere: PIK3CA, VEGFA
ofbetacatenin: AKT1, GSK3B
ofucosylation: ADAMTSL1, EGF, POFUT2, VWA2
nci: IKZF1, LOC643387
cancernsclc: BIRC5, KRT8, MST1R, TGFBR3
apoptosisdeficient: ATG7, TP53
b35: HLA-A, HLA-B, HLA-DRB1
fcs: BMP2, BMP7, CHRNA4, L3MBTL2
relatedgenes: FOXP3, ITK, PTPN22

Collection: GeneRIF Biological Term Annotations
